Transcription factor: Zbtb2 (zinc finger and BTB domain containing 2)
Species: Mus musculus
Database: TransmiR v3, ChIP-seq

Level 1: binding at a predicted promoter (35):
mmu-mir-135b mmu-mir-8097 mmu-mir-7226 mmu-mir-6935 mmu-mir-19b-1 mmu-mir-6374 mmu-mir-3063 mmu-mir-1946b mmu-mir-1199 mmu-mir-5620 mmu-mir-8105 mmu-mir-92a-1 mmu-mir-187 mmu-mir-6995 mmu-mir-8091 mmu-mir-12203 mmu-mir-12206 mmu-mir-3083 mmu-mir-21a mmu-mir-5615-1 mmu-mir-1b mmu-mir-762 mmu-mir-18a mmu-mir-17 mmu-mir-1945
mmu-mir-6896 mmu-mir-19a mmu-mir-101c mmu-mir-3083b mmu-mir-6236 mmu-mir-5098 mmu-mir-1956 mmu-mir-20a mmu-mir-12202 mmu-mir-497b

Level 2: binding at a promoter supported by high-throughput data (87):
- mmu-let-7b
- mmu-mir-30c-1
- mmu-mir-5623
- mmu-mir-6919
- mmu-mir-5106
- mmu-mir-6939
- mmu-mir-6418
- mmu-mir-1190
- mmu-mir-7033
- mmu-mir-3108
- mmu-mir-7075
- mmu-mir-16-2
- mmu-mir-6915
- mmu-mir-7039
- mmu-mir-693
- mmu-mir-140
- mmu-mir-6994
- mmu-mir-7651
- mmu-mir-1843a
- mmu-mir-6970
- mmu-mir-350
- mmu-mir-3060
- mmu-mir-3061
- mmu-mir-6371
- mmu-mir-5131
- mmu-mir-6399
- mmu-mir-687
- mmu-mir-7117
- mmu-mir-7687
- mmu-mir-6988
- mmu-mir-702
- mmu-mir-6944
- mmu-mir-1843b
- mmu-mir-7054
- mmu-mir-1929
- mmu-mir-5125
- mmu-mir-3569
- mmu-mir-151
- mmu-mir-8102
- mmu-mir-7231
- mmu-mir-6956
- mmu-mir-3097
- mmu-mir-6948
- mmu-mir-30e
- mmu-mir-15b
- mmu-mir-546
- mmu-mir-6911
- mmu-mir-6987
- mmu-mir-6931
- mmu-mir-26a-2
- mmu-mir-7659
- mmu-mir-7655
- mmu-mir-686
- mmu-mir-6914
- mmu-mir-6952
- mmu-mir-340
- mmu-mir-7052
- mmu-mir-3473f
- mmu-mir-7026
- mmu-mir-7030
- mmu-mir-128-1
- mmu-mir-1927
- mmu-mir-103-1
- mmu-mir-1955
- mmu-mir-7037
- mmu-mir-7068
- mmu-mir-6920
- mmu-mir-2861
- mmu-mir-6943
- mmu-mir-149
- mmu-mir-1967
- mmu-let-7c-2
- mmu-mir-7090
- mmu-mir-7032
- mmu-mir-3112
- mmu-mir-7a-1
- mmu-mir-3960
- mmu-mir-7675
- mmu-mir-6997
- mmu-mir-1907
- mmu-mir-6955
- mmu-mir-6971
- mmu-mir-6984
- mmu-mir-186
- mmu-mir-5128
- mmu-let-7i
- mmu-mir-6991
